Organism: Dictyostelium discoideum
Source: Gene Ontology annotations
Aspect: cellular component
Further genes annotated only to more specific terms: 842
Evidence codes: IBA biological aspect of ancestor; IEA electronic annotation

Genes annotated directly (2):
- CAX1 (DUF307 family protein): is active in, IBA | located in, IEA
- DDB_G0278501 (hypothetical protein): is active in, IBA | located in, IEA

Genes annotated directly: located in, IEA (89):
- ap1s1 (adapter-related protein complex 1 sigma 1B subunit)
- ap4s1 (adapter-related protein complex 4 sigma 1 subunit)
- atp7a (P-type ATPase)
- atp9b (ATPase, class II, type 9B)
- captB (CDP-alcohol phosphatidyltransferase)
- comA (actin binding protein)
- DDB_G0267614 (hypothetical protein)
- DDB_G0269942 (hypothetical protein)
- DDB_G0271510 (hypothetical protein)
- DDB_G0272192 (hypothetical protein)
- DDB_G0272432 (hypothetical protein)
- DDB_G0272678 (hypothetical protein)
- DDB_G0272881 (hypothetical protein)
- DDB_G0272939 (hypothetical protein)
- DDB_G0274039 (hypothetical protein)
- DDB_G0274261 (hypothetical protein)
- DDB_G0274341 (hypothetical protein)
- DDB_G0274495 (hypothetical protein)
- DDB_G0274533 (hypothetical protein)
- DDB_G0275535 (phospholipid-translocating P-type ATPase family protein)
- DDB_G0276375 (phospholipid-translocating P-type ATPase family protein)
- DDB_G0276541 (P-type ATPase)
- DDB_G0276555 (hypothetical protein)
- DDB_G0276657 (hypothetical protein)
- DDB_G0276857 (hypothetical protein)
- DDB_G0277137 (SUR2-type hydroxylase/desaturase catalytic region-containing protein)
- DDB_G0277181 (hypothetical protein)
- DDB_G0277625 (hypothetical protein)
- DDB_G0278431 (hypothetical protein)
- DDB_G0278609 (hypothetical protein)
- DDB_G0279059 (mannose-6-phosphate receptor domain-containing protein)
- DDB_G0279275 (hypothetical protein)
- DDB_G0279493 (hypothetical protein)
- DDB_G0279969 (hypothetical protein)
- DDB_G0280247 (hypothetical protein)
- DDB_G0281427 (hypothetical protein)
- DDB_G0281443 (hypothetical protein)
- DDB_G0282137 (hypothetical protein)
- DDB_G0282433 (hypothetical protein)
- DDB_G0282903 (hypothetical protein)
- DDB_G0282959 (P-type ATPase)
- DDB_G0283155 (hypothetical protein)
- DDB_G0283229 (hypothetical protein)
- DDB_G0283531 (hypothetical protein)
- DDB_G0284423 (hypothetical protein)
- DDB_G0284443 (hypothetical protein)
- DDB_G0284603 (hypothetical protein)
- DDB_G0285113 (hypothetical protein)
- DDB_G0285333 (hypothetical protein)
- DDB_G0285519 (hypothetical protein)
- DDB_G0285541 (hypothetical protein)
- DDB_G0286235 (hypothetical protein)
- DDB_G0286639 (hypothetical protein)
- DDB_G0286699 (hypothetical protein)
- DDB_G0286793 (transmembrane protein)
- DDB_G0286891 (P-type ATPase)
- DDB_G0287003 (DUF914 family protein)
- DDB_G0287239 (hypothetical protein)
- DDB_G0287613 (hypothetical protein)
- DDB_G0287759 (hypothetical protein)
- DDB_G0288405 (RabGAP/TBC domain-containing protein)
- DDB_G0289081 (hypothetical protein)
- DDB_G0289185 (hypothetical protein)
- DDB_G0289233 (hypothetical protein)
- DDB_G0289311 (hypothetical protein)
- DDB_G0289707 (DUF125 family protein)
- DDB_G0289715 (hypothetical protein)
- DDB_G0290341 (hypothetical protein)
- DDB_G0290771 (Arf guanyl-nucleotide exchange factor)
- DDB_G0291055 (hypothetical protein)
- DDB_G0291888 (hypothetical protein)
- DDB_G0292506 (hypothetical protein)
- DDB_G0292610 (hypothetical protein)
- DDB_G0292964 (hypothetical protein)
- DDB_G0293712 (longin domain-containing protein)
- DDB_G0295735 (transmembrane protein)
- DDB_G0295811 (thioredoxin fold domain-containing protein)
- DDB_G0295849 (rhomboid family protein)
- epnA (hypothetical protein)
- fut3 (hypothetical protein)
- fut9 (hypothetical protein)
- golt1 (golgi transport protein 1)
- mbtps2 (membrane-bound transcription factor peptidase, site 2)
- mmgt (TMEM32 family protein)
- npcA (Niemann-Pick C type protein)
- rabZ (Rab GTPase)
- syn8A (syntaxin 8)
- vps18 (7-fold repeat in clathrin and VPS proteins repeat-containing protein)
- vps32 (SNF7 family protein)

Genes annotated directly: is active in, IBA (56):
- DDB_G0269848 (hypothetical protein)
- rabY (Rab GTPase)
- rabC (Rab GTPase)
- DDB_G0287847 (hypothetical protein)
- rab32B (Rab GTPase)
- alg2 (hypothetical protein)
- rab1D (Rab GTPase)
- rabJ (Rab GTPase)
- rab11B (Rab GTPase)
- rabU (Rab GTPase)
- pldZ (phospholipase D3)
- syn5 (t-SNARE family protein)
- rab1A (Rab GTPase)
- DDB_G0288523 (hypothetical protein)
- DDB_G0286513 (Rab GTPase domain-containing protein)
- rabS (Rab GTPase)
- DDB_G0287745 (DUF733 family protein)
- DDB_G0276007 (Rab GTPase)
- rabF1-1 (Rab GTPase)
- rab32C (Rab GTPase)
- DDB_G0282683 (cytochrome b5 domain-containing protein)
- syn16A (t-SNARE family protein)
- syn10 (hypothetical protein)
- rab11C (Rab GTPase)
- rab5A (Rab GTPase)
- rab21 (Rab GTPase)
- rab6 (Rab GTPase)
- chid1 (chitinase domain-containing protein 1)
- syn7B (hypothetical protein)
- DDB_G0290801 (hypothetical protein)
- rabF1-2 (Rab GTPase)
- DDB_G0279731 (hypothetical protein)
- rab5B (Rab GTPase)
- rab1B (Rab GTPase)
- cpras2 (Ras GTPase domain-containing protein)
- DDB_G0290827 (Rab GTPase domain-containing protein)
- pldY (phospholipase D3)
- vmp1 (TMEM49 family protein)
- rab24 (Rab GTPase)
- rabP (Rab GTPase)
- rab1E (Rab GTPase)
- syn7A (syntaxin 7)
- DDB_G0283011 (hypothetical protein)
- DDB_G0285827 (hypothetical protein)
- cnrB (cleft lip and palate transmembrane 1 family protein)
- rab32A (Rab GTPase)
- syn1A (t-SNARE family protein)
- rabW (Rab GTPase)
- syn1B (t-SNARE family protein)
- syn8B (hypothetical protein)
- rab18 (Rab GTPase)
- rsmM (small GTPase)
- rabA (Rab GTPase)
- DDB_G0288863 (hypothetical protein)
- syn16B (t-SNARE family protein)
- rab14 (Rab GTPase)

GO term: endomembrane system
A collection of membranous structures involved in transport within the cell. The main components of the endomembrane system are endoplasmic reticulum, Golgi bodies, vesicles, cell membrane and nuclear envelope. Members of the endomembrane system pass materials through each other or though the use of vesicles.
Identifier: GO:0012505
Parent terms: is a cellular anatomical structure
Child terms with annotated genes: nuclear envelope (85); endosome (223); endoplasmic reticulum (442); Golgi apparatus (300); clathrin-coated pit (21); transport vesicle (38); secretory granule (13); retromer complex (5); nuclear outer membrane-endoplasmic reticulum membrane network (270)
